Organism: Homo sapiens
Source: DISEASES (Jensen lab), knowledge channel; confidence from 1 to 5

Genes annotated directly (2):
- CARD11 (caspase recruitment domain family member 11): confidence 5, MedlinePlus
- FLG (filaggrin): confidence 5, MedlinePlus

Term: ICD10:L200
